GO term: protein kinase CK2 complex
Species: Gallus gallus
Database: Gene Ontology annotations
Description: A protein complex that possesses protein serine/threonine kinase activity, and contains two catalytic alpha subunits and two regulatory beta subunits. Protein kinase CK2 complexes are found in nearly every subcellular compartment, and can phosphorylate many protein substrates in addition to casein.
Identifier: GO:0005956
Synonyms: casein kinase II complex
Parent terms: is a intracellular protein-containing complex; is a serine/threonine protein kinase complex
Aspect: cellular component
Evidence codes: IBA biological aspect of ancestor; IEA electronic annotation

Genes annotated directly (3):
- CSNK2A1 (casein kinase 2 alpha 1): part of, IBA
- CSNK2A2 (casein kinase 2 alpha 2): part of, IBA
- CSNK2B (Casein kinase II subunit beta): part of, IEA; IBA
